Transcription factor: Banp (BTG3 associated nuclear protein)
Species: Mus musculus
Database: TransmiR v3, ChIP-seq

Level 1: binding at a predicted promoter (125):
mmu-mir-1956 mmu-mir-497b mmu-mir-107 mmu-mir-9b-3 mmu-mir-9-2 mmu-mir-5627 mmu-mir-12180 mmu-mir-1970b mmu-mir-5615-2 mmu-mir-5113 mmu-mir-339 mmu-mir-6413 mmu-mir-8109 mmu-mir-12186 mmu-mir-1936 mmu-mir-6967-2 mmu-mir-6944 mmu-mir-187 mmu-mir-130a mmu-mir-12191 mmu-mir-350 mmu-mir-5119 mmu-mir-135b mmu-mir-125a mmu-mir-12201
mmu-mir-1893 mmu-mir-138-2 mmu-mir-7002 mmu-mir-12192 mmu-mir-7235 mmu-mir-7044 mmu-mir-762 mmu-mir-6369 mmu-mir-1946b mmu-mir-7229 mmu-mir-688 mmu-mir-363 mmu-mir-3095 mmu-mir-7005 mmu-mir-7658 mmu-mir-3058 mmu-mir-5136 mmu-mir-99b mmu-mir-6939 mmu-mir-5098 mmu-mir-12194 mmu-mir-7003 mmu-mir-5106 mmu-mir-12206 mmu-mir-6236
mmu-mir-5124a mmu-mir-9768 mmu-mir-137 mmu-let-7e mmu-mir-21a mmu-mir-19a mmu-mir-3967 mmu-mir-6943 mmu-mir-1195 mmu-mir-692-2 mmu-mir-3063 mmu-mir-7031 mmu-mir-15a mmu-mir-695 mmu-mir-6368 mmu-mir-6927 mmu-mir-153 mmu-mir-5620 mmu-mir-8115 mmu-mir-5615-1 mmu-mir-106a mmu-mir-6394 mmu-mir-19b-1 mmu-mir-1933 mmu-mir-702
mmu-mir-1945 mmu-mir-1955 mmu-mir-8099-1 mmu-mir-17 mmu-mir-5100 mmu-mir-1983 mmu-mir-92a-2 mmu-mir-8120 mmu-mir-28a mmu-mir-101c mmu-mir-8107 mmu-mir-3059 mmu-mir-483 mmu-mir-12181 mmu-mir-6358 mmu-mir-1902 mmu-mir-16-1 mmu-mir-672 mmu-mir-7655 mmu-mir-124-2 mmu-mir-12185 mmu-mir-3104 mmu-mir-1231 mmu-mir-6935 mmu-mir-6990
mmu-mir-20b mmu-mir-5104b mmu-mir-12197 mmu-mir-92a-1 mmu-mir-3086 mmu-mir-5129 mmu-mir-19b-2 mmu-mir-6896 mmu-mir-18a mmu-mir-12202 mmu-mir-146b mmu-mir-12193 mmu-mir-7053 mmu-mir-6769b mmu-mir-92b mmu-mir-708 mmu-mir-6906 mmu-mir-12188 mmu-mir-9718 mmu-mir-20a mmu-mir-7226 mmu-mir-18b mmu-mir-3057 mmu-mir-7048 mmu-mir-1963

Level 2: binding at a promoter supported by high-throughput data (311):
mmu-let-7a-1, mmu-let-7d, mmu-let-7f-1, mmu-let-7f-2, mmu-let-7g, mmu-let-7i, mmu-mir-101b, mmu-mir-103-1, mmu-mir-103-2, mmu-mir-106b, mmu-mir-1190, mmu-mir-1191a, mmu-mir-1192, mmu-mir-1198, mmu-mir-1249, mmu-mir-128-1, mmu-mir-1291, mmu-mir-1306, mmu-mir-148b, mmu-mir-151, mmu-mir-15b, mmu-mir-16-2, mmu-mir-1668, mmu-mir-1839, mmu-mir-1843b,
mmu-mir-186, mmu-mir-1894, mmu-mir-1898, mmu-mir-1907, mmu-mir-1927, mmu-mir-1929, mmu-mir-1930, mmu-mir-1931, mmu-mir-1938, mmu-mir-1943, mmu-mir-1947, mmu-mir-1949, mmu-mir-1950, mmu-mir-1951, mmu-mir-1958, mmu-mir-1960, mmu-mir-1964, mmu-mir-1966, mmu-mir-1967, mmu-mir-1981, mmu-mir-1982, mmu-mir-1b, mmu-mir-207, mmu-mir-211, mmu-mir-219b,
mmu-mir-23b, mmu-mir-24-1, mmu-mir-25, mmu-mir-26a-2, mmu-mir-26b, mmu-mir-27b, mmu-mir-290a, mmu-mir-291a, mmu-mir-291b, mmu-mir-292a, mmu-mir-293, mmu-mir-294, mmu-mir-295, mmu-mir-29b-2, mmu-mir-29c, mmu-mir-301a, mmu-mir-302a, mmu-mir-302b, mmu-mir-302c, mmu-mir-302d, mmu-mir-3061, mmu-mir-3062, mmu-mir-3064, mmu-mir-3066, mmu-mir-3067,
mmu-mir-3068, mmu-mir-3075, mmu-mir-3076, mmu-mir-3077, mmu-mir-3082, mmu-mir-3084-1, mmu-mir-3084-2, mmu-mir-3092, mmu-mir-3094, mmu-mir-3097, mmu-mir-3098, mmu-mir-30a, mmu-mir-30c-1, mmu-mir-30c-2, mmu-mir-30e, mmu-mir-31, mmu-mir-3101, mmu-mir-3102, mmu-mir-3112, mmu-mir-3113, mmu-mir-32, mmu-mir-320, mmu-mir-324, mmu-mir-33, mmu-mir-340,
mmu-mir-343, mmu-mir-345, mmu-mir-3473d, mmu-mir-3473e, mmu-mir-3473g, mmu-mir-3535, mmu-mir-3569, mmu-mir-3572, mmu-mir-3618, mmu-mir-3620, mmu-mir-367, mmu-mir-3971, mmu-mir-423, mmu-mir-463, mmu-mir-465a, mmu-mir-465b-1, mmu-mir-465b-2, mmu-mir-465c-1, mmu-mir-465c-2, mmu-mir-465d, mmu-mir-470, mmu-mir-471, mmu-mir-491, mmu-mir-5114, mmu-mir-5116,
mmu-mir-5122, mmu-mir-5123, mmu-mir-5125, mmu-mir-5128, mmu-mir-5131, mmu-mir-5133, mmu-mir-5134, mmu-mir-546, mmu-mir-5619, mmu-mir-5621, mmu-mir-5623, mmu-mir-5624, mmu-mir-5710, mmu-mir-598, mmu-mir-6335, mmu-mir-6345, mmu-mir-6353, mmu-mir-6359, mmu-mir-6371, mmu-mir-6384, mmu-mir-6402, mmu-mir-6418, mmu-mir-6516, mmu-mir-6540, mmu-mir-6541,
mmu-mir-664, mmu-mir-677, mmu-mir-686, mmu-mir-6897, mmu-mir-6898, mmu-mir-6899, mmu-mir-690, mmu-mir-6900, mmu-mir-6901, mmu-mir-6902, mmu-mir-6903, mmu-mir-6904, mmu-mir-6905, mmu-mir-6907, mmu-mir-6908, mmu-mir-691, mmu-mir-6910, mmu-mir-6912, mmu-mir-6913, mmu-mir-692-1, mmu-mir-6920, mmu-mir-6921, mmu-mir-6922, mmu-mir-6926, mmu-mir-6928,
mmu-mir-693, mmu-mir-6930, mmu-mir-6931, mmu-mir-6933, mmu-mir-6936, mmu-mir-6937, mmu-mir-6938, mmu-mir-6941, mmu-mir-6942, mmu-mir-6945, mmu-mir-6946, mmu-mir-6947, mmu-mir-6948, mmu-mir-6951, mmu-mir-6952, mmu-mir-6955, mmu-mir-6959, mmu-mir-6960, mmu-mir-6964, mmu-mir-6965, mmu-mir-6966, mmu-mir-6967-1, mmu-mir-697, mmu-mir-6970, mmu-mir-6971,
mmu-mir-6973b, mmu-mir-6975, mmu-mir-6977, mmu-mir-6979, mmu-mir-6984, mmu-mir-6986, mmu-mir-6987, mmu-mir-6988, mmu-mir-6992, mmu-mir-6994, mmu-mir-6997, mmu-mir-6998, mmu-mir-7006, mmu-mir-7008, mmu-mir-7009, mmu-mir-7013, mmu-mir-7015, mmu-mir-7016, mmu-mir-7017, mmu-mir-7020, mmu-mir-7021, mmu-mir-7024, mmu-mir-7026, mmu-mir-7027, mmu-mir-7028,
mmu-mir-7030, mmu-mir-7033, mmu-mir-7036a, mmu-mir-7036b, mmu-mir-7037, mmu-mir-7038, mmu-mir-7039, mmu-mir-7051, mmu-mir-7052, mmu-mir-7054, mmu-mir-7059, mmu-mir-706, mmu-mir-7060, mmu-mir-7061, mmu-mir-7063, mmu-mir-7065, mmu-mir-7067, mmu-mir-7068, mmu-mir-7069, mmu-mir-707, mmu-mir-7071, mmu-mir-7073, mmu-mir-7074, mmu-mir-7075, mmu-mir-7079,
mmu-mir-7081, mmu-mir-7082, mmu-mir-7084, mmu-mir-7087, mmu-mir-7089, mmu-mir-709, mmu-mir-7090, mmu-mir-7115, mmu-mir-7116, mmu-mir-7119, mmu-mir-717, mmu-mir-719, mmu-mir-721, mmu-mir-7219, mmu-mir-7224, mmu-mir-7225, mmu-mir-7227, mmu-mir-7237, mmu-mir-7243, mmu-mir-741, mmu-mir-742, mmu-mir-743a, mmu-mir-743b, mmu-mir-744, mmu-mir-761,
mmu-mir-7646, mmu-mir-7647, mmu-mir-7648, mmu-mir-7650, mmu-mir-7652, mmu-mir-7654, mmu-mir-7657, mmu-mir-7661, mmu-mir-7663, mmu-mir-7665, mmu-mir-7666, mmu-mir-7669, mmu-mir-7670, mmu-mir-7672, mmu-mir-7674, mmu-mir-7675, mmu-mir-7682, mmu-mir-7a-1, mmu-mir-8092, mmu-mir-8093, mmu-mir-8094, mmu-mir-8098, mmu-mir-8101, mmu-mir-8102, mmu-mir-8106,
mmu-mir-8112, mmu-mir-8114, mmu-mir-871, mmu-mir-872, mmu-mir-878, mmu-mir-880, mmu-mir-881, mmu-mir-883a, mmu-mir-883b, mmu-mir-93, mmu-mir-98
